positive regulation of phosphatidylinositol 3-kinase/protein kinase B signal transduction
Drosophila melanogaster, Gene Ontology annotations

Any process that activates or increases the frequency, rate or extent of phosphatidylinositol 3-kinase/protein kinase B signal transduction.

Identifier: GO:0051897
Synonyms: positive regulation of phosphatidylinositol 3-kinase signaling/protein kinase B signal transduction; positive regulation of PI3K-PKB/Akt pathway; positive regulation of PI3K/Akt signal transduction; positive regulation of PI3K/PKB signal transduction
Parent terms: is a regulation of phosphatidylinositol 3-kinase/protein kinase B signal transduction; is a positive regulation of intracellular signal transduction
Regulates: positively regulates phosphatidylinositol 3-kinase/protein kinase B signal transduction
Aspect: biological process
Evidence codes: IBA biological aspect of ancestor; IDA direct assay; IEA electronic annotation; IGI genetic interaction; IMP mutant phenotype

Genes annotated directly (13):
- Cad96Ca (Cadherin 96Ca): involved in, IMP PMID:23935447
- chico (chico): involved in, IMP PMID:10823906; IDA PMID:23590848
- CycG (Cyclin G): involved in, IMP (part of positive regulation of insulin receptor signaling pathway) PMID:26980713
- DJ-1alpha (DJ-1alpha): involved in, IGI with Akt PMID:16155123; IMP PMID:16155123
- InR (Insulin-like receptor): involved in, IMP PMID:11832249; IMP PMID:23935447; IBA
- Lnk (Lnk): involved in, IMP PMID:19680438; IMP PMID:20333234; IMP PMID:23590848
- Lpin (Lipin): involved in, IMP (part of positive regulation of insulin receptor signaling pathway) PMID:26490996
- Lst8 (Lst8): involved in, IMP PMID:17043309; IEA
- mTor (mechanistic Target of rapamycin): involved in, IMP PMID:15718470; IMP PMID:17043309; IMP PMID:17183368
- Pvr (PDGF- and VEGF-receptor related): involved in, IMP PMID:25749252; IMP PMID:30327326
- rictor (rapamycin-insensitive companion of Tor): involved in, IMP PMID:15718470; IMP PMID:17043309; IMP PMID:17183368; IMP PMID:17369395; 2 more
- Sin1 (SAPK-interacting protein 1): involved in, IMP PMID:17043309; IMP PMID:17369395
- step (steppke): involved in, IMP (part of insulin-like growth factor receptor signaling pathway) PMID:17167488

Genes annotated directly: involved in, IBA (4):
Ddr dnt drl Drl-2
